# diindolylmethane

Organism: Homo sapiens
Source: Harmonizome dataset CTD Gene-Chemical Interactions
Set type: chemical
Association: gene-chemical associations by manual literature curation
Measurement: association by literature curation

Genes (7):
AHR, BCL2, CCND1, CDKN1A, CYCS, CYP1A1, NR1I2

Link: http://ctdbase.org/detail.go?type=chem&acc=C444299
